TG(15:0/22:5(4Z,7Z,10Z,13Z,16Z)/22:2(13Z,16Z))
Homo sapiens, Harmonizome dataset HMDB Metabolites of Enzymes

Link: http://www.hmdb.ca/metabolites/HMDB43617
Set type: metabolite
Association: protein-metabolite associations by manual literature curation
Measurement: association by literature curation

Genes (34):
- MTTP (microsomal triglyceride transfer protein)
- CPT1A (carnitine palmitoyltransferase 1A)
- APOA1 (apolipoprotein A1)
- LIPF (lipase F, gastric type)
- DGAT1 (diacylglycerol O-acyltransferase 1)
- CEL (carboxyl ester lipase)
- CPT1B (carnitine palmitoyltransferase 1B)
- APOE (apolipoprotein E)
- CD36 (CD36 molecule (CD36 blood group))
- DGAT2 (diacylglycerol O-acyltransferase 2)
- CETP (cholesteryl ester transfer protein)
- MGLL (monoglyceride lipase)
- PLB1 (phospholipase B1)
- APOB (apolipoprotein B)
- PNLIPRP1 (pancreatic lipase related protein 1)
- PNPLA4 (patatin like domain 4, phospholipase and triacylglycerol lipase)
- SLC27A1 (solute carrier family 27 member 1)
- LPL (lipoprotein lipase)
- MOGAT2 (monoacylglycerol O-acyltransferase 2)
- LIPE (lipase E, hormone sensitive type)
- APOC3 (apolipoprotein C3)
- LIPG (lipase G, endothelial type)
- CES1 (carboxylesterase 1)
- APOA4 (apolipoprotein A4)
- CPT2 (carnitine palmitoyltransferase 2)
- PNLIPRP2 (pancreatic lipase related protein 2 (gene/pseudogene))
- MOGAT1 (monoacylglycerol O-acyltransferase 1)
- LIPA (lipase A, lysosomal acid type)
- MOGAT3 (monoacylglycerol O-acyltransferase 3)
- P4HB (prolyl 4-hydroxylase subunit beta)
- PNPLA3 (patatin like domain 3, 1-acylglycerol-3-phosphate O-acyltransferase)
- PNLIP (pancreatic lipase)
- LIPC (lipase C, hepatic type)
- APOA5 (apolipoprotein A5)
